release of sequestered calcium ion into cytosol (GO:0051209)
Mus musculus, miEAA, GO Annotations indirect mature

microRNAs (85):
mmu-miR-883a-5p mmu-miR-541-5p mmu-miR-466l-5p mmu-miR-5101 mmu-miR-223-3p mmu-miR-467a-5p mmu-miR-292a-5p mmu-miR-425-5p mmu-miR-1264-3p mmu-miR-149-5p mmu-miR-129-1-3p mmu-miR-17-5p mmu-miR-5127 mmu-miR-466k mmu-miR-466m-3p mmu-miR-3090-3p mmu-miR-883b-5p mmu-let-7b-5p mmu-miR-532-3p mmu-miR-1907 mmu-miR-504-5p mmu-miR-342-3p mmu-miR-26a-5p mmu-miR-335-3p mmu-miR-340-5p
mmu-miR-181a-5p mmu-miR-1190 mmu-miR-3105-3p mmu-miR-3473a mmu-miR-3087-3p mmu-miR-466f-3p mmu-miR-1968-5p mmu-miR-3089-5p mmu-miR-1906 mmu-miR-150-5p mmu-miR-15a-5p mmu-miR-1971 mmu-miR-466l-3p mmu-miR-16-5p mmu-miR-466d-5p mmu-miR-205-5p mmu-miR-19b-3p mmu-miR-497a-5p mmu-miR-3470b mmu-miR-322-5p mmu-miR-3473b mmu-miR-290a-5p mmu-miR-466i-5p mmu-miR-669b-5p mmu-miR-882
mmu-miR-1195 mmu-miR-3064-5p mmu-miR-362-3p mmu-miR-15b-5p mmu-miR-3083-5p mmu-miR-23a-3p mmu-miR-5125 mmu-miR-1199-5p mmu-miR-1943-5p mmu-miR-3094-5p mmu-miR-301b-3p mmu-miR-1896 mmu-miR-3085-3p mmu-miR-29b-3p mmu-miR-216b-5p mmu-miR-3110-5p mmu-miR-329-3p mmu-miR-124-3p mmu-miR-195a-5p mmu-miR-1981-5p mmu-miR-377-3p mmu-miR-466i-3p mmu-miR-185-5p mmu-miR-3062-5p mmu-miR-362-5p
mmu-miR-761 mmu-miR-214-3p mmu-miR-34b-5p mmu-miR-27a-3p mmu-miR-24-3p mmu-miR-3102-3p mmu-miR-5135 mmu-miR-466o-3p mmu-miR-129-2-3p mmu-miR-324-3p
